SPATA31A7 (Homo sapiens): relations recorded in curated interaction databases

SPATA31A7 interacts with ADGRG2 (HPRD) [PMID 15174051]; ADRA1B (HPRD) [PMID 15174051]; AGA (HPRD) [PMID 15174051]; AHSG (HPRD) [PMID 15174051]; ALB (IntAct/BioGRID/HPRD) [PMID 15174051]; AMPD3 (HPRD) [PMID 15174051]; AP1M1 (HPRD) [PMID 15174051]; AP4E1 (HPRD) [PMID 15174051]; APOA1 (HPRD) [PMID 15174051]; APOA2 (HPRD) [PMID 15174051]; APOA4 (HPRD) [PMID 15174051]; APOC1 (HPRD) [PMID 15174051]; APOC2 (HPRD) [PMID 15174051]; APOC3 (HPRD) [PMID 15174051]; APOE (HPRD) [PMID 15174051]; ATM (HPRD) [PMID 15174051]; BBC3 (HPRD) [PMID 15174051]; CABLES1 (HPRD) [PMID 15174051]; CAMTA1 (HPRD) [PMID 15174051]; CDC45 (HPRD) [PMID 15174051]; CDCP1 (HPRD) [PMID 15174051]; CEP44 (HPRD) [PMID 15174051]; CFB (HPRD) [PMID 15174051]; CFD (HPRD) [PMID 15174051]; CFH (HPRD) [PMID 15174051].
SPATA31A7 interacts with CHKB (HPRD) [PMID 15174051]; CLCA2 (HPRD) [PMID 15174051]; CNOT1 (HPRD) [PMID 15174051]; CRB1 (HPRD) [PMID 15174051]; CROT (HPRD) [PMID 15174051]; CST3 (HPRD) [PMID 15174051]; CTSL (HPRD) [PMID 15174051]; DCD (HPRD) [PMID 15174051]; DEFB103A (IntAct/BioGRID) [PMID 32296183]; DEFB103B (IntAct/BioGRID) [PMID 32296183]; DERL1 (HPRD) [PMID 15174051]; DGKG (HPRD) [PMID 15174051]; DICER1 (HPRD) [PMID 15174051]; DMD (HPRD) [PMID 15174051]; F2 (HPRD) [PMID 15174051]; F7 (HPRD) [PMID 15174051]; FGA (HPRD) [PMID 15174051]; FN1 (HPRD) [PMID 15174051]; GABBR1 (HPRD) [PMID 15174051]; GARIN5B (HPRD) [PMID 15174051]; GCN1 (HPRD) [PMID 15174051]; GFAP (HPRD) [PMID 15174051]; GJC2 (HPRD) [PMID 15174051]; GRAP2 (HPRD) [PMID 15174051]; GRK5 (BioGRID) [PMID 22952844].
SPATA31A7 interacts with GSN (HPRD) [PMID 15174051]; HP (HPRD) [PMID 15174051]; HPX (HPRD) [PMID 15174051]; IGDCC4 (HPRD) [PMID 15174051]; IGHG1 (HPRD) [PMID 15174051]; IGKC (HPRD) [PMID 15174051]; ITGA2 (HPRD) [PMID 15174051]; ITGB5 (HPRD) [PMID 15174051]; ITIH1 (HPRD) [PMID 15174051]; JARID2 (HPRD) [PMID 15174051]; KCNMA1 (HPRD) [PMID 15174051]; KLK3 (HPRD) [PMID 15174051]; KRT1 (HPRD) [PMID 15174051]; KRT10 (HPRD) [PMID 15174051]; KRT13 (HPRD) [PMID 15174051]; KRT14 (HPRD) [PMID 15174051]; KRT16 (HPRD) [PMID 15174051]; KRT5 (HPRD) [PMID 15174051]; KRT6A (HPRD) [PMID 15174051]; KRT6B (HPRD) [PMID 15174051]; KRT9 (HPRD) [PMID 15174051]; LAT (HPRD) [PMID 15174051]; LDB3 (HPRD) [PMID 15174051]; MIA2 (HPRD) [PMID 15174051]; MYL4 (HPRD) [PMID 15174051].
SPATA31A7 interacts with NCOA3 (HPRD) [PMID 15174051]; NLRC4 (HPRD) [PMID 15174051]; NPHS1 (HPRD) [PMID 15174051]; OBSL1 (HPRD) [PMID 15174051]; ODAM (IntAct/BioGRID) [PMID 32296183]; OR2T6 (HPRD) [PMID 15174051]; OR3A2 (HPRD) [PMID 15174051]; OR8D2 (HPRD) [PMID 15174051]; PALB2 (HPRD) [PMID 15174051]; PCDH1 (HPRD) [PMID 15174051]; PCED1B (HPRD) [PMID 15174051]; PDE4B (HPRD) [PMID 15174051]; PDZRN4 (HPRD) [PMID 15174051]; PEG3 (HPRD) [PMID 15174051]; PF4V1 (HPRD) [PMID 15174051]; PLA2G4F (HPRD) [PMID 15174051]; PLAG1 (HPRD) [PMID 15174051]; POU6F2 (HPRD) [PMID 15174051]; PPBP (HPRD) [PMID 15174051]; PRG4 (HPRD) [PMID 15174051]; PRSS3 (HPRD) [PMID 15174051]; QTRT2 (HPRD) [PMID 15174051]; RANBP2 (HPRD) [PMID 15174051]; RANBP3 (HPRD) [PMID 15174051]; RESF1 (HPRD) [PMID 15174051].
SPATA31A7 interacts with RLF (HPRD) [PMID 15174051]; RYR2 (HPRD) [PMID 15174051]; SACS (HPRD) [PMID 15174051]; SCAF1 (HPRD) [PMID 15174051]; SCN5A (HPRD) [PMID 15174051]; SEC61B (HPRD) [PMID 15174051]; SEMA6C (HPRD) [PMID 15174051]; SERPING1 (HPRD) [PMID 15174051]; SETX (HPRD) [PMID 15174051]; SGO2 (HPRD) [PMID 15174051]; SH3BP5 (HPRD) [PMID 15174051]; SLA2 (HPRD) [PMID 15174051]; SLC1A5 (HPRD) [PMID 15174051]; SLC25A13 (HPRD) [PMID 15174051]; SLC9A8 (HPRD) [PMID 15174051]; SORBS3 (HPRD) [PMID 15174051]; SPAST (HPRD) [PMID 15174051]; ST13 (HPRD) [PMID 15174051]; THRAP3 (HPRD) [PMID 15174051]; TIAM1 (HPRD) [PMID 15174051]; TLN2 (HPRD) [PMID 15174051]; TMEM115 (HPRD) [PMID 15174051]; TRAPPC11 (HPRD) [PMID 15174051]; TSC22D1 (HPRD) [PMID 15174051]; TTN (HPRD) [PMID 15174051].
SPATA31A7 interacts with TTPAL (HPRD) [PMID 15174051]; TTR (HPRD) [PMID 15174051]; ZNF232 (HPRD) [PMID 15174051]; ZNF292 (HPRD) [PMID 15174051].